Organism: Xenopus laevis
Source: Gene Ontology annotations
Aspect: molecular function
Evidence codes: IEA electronic annotation; ISS sequence or structural similarity

Genes annotated directly (4):
- dusp12.L (dual specificity phosphatase 12 L homeolog): enables, IEA
- styxl2.L: enables, IEA
- dusp29.S (dual specificity phosphatase 29 S homeolog): enables, IEA; ISS
- dusp3.L (dual specificity phosphatase 3 L homeolog): enables, IEA

Further genes annotated to more specific terms (24):
dusp10.2.S, dusp7.L, dusp10.S, dusp9.L, dusp6.L, dusp28.L, dusp10.2.L, dusp18.L, dusp10.L, dusp14.S, dusp4.L, dusp7.S, dusp1.S, dusp8.S, dusp16.S, dusp8.L, dusp16.L, dusp6.S, dusp1.L, dusp9.S, dusp4.S, dusp14.L, dusp5.L, dusp5.S

GO term: protein tyrosine/serine/threonine phosphatase activity
Catalysis of the reactions: protein serine + H2O = protein serine + phosphate; protein threonine phosphate + H2O = protein threonine + phosphate; and protein tyrosine phosphate + H2O = protein tyrosine + phosphate.
Identifier: GO:0008138
Parent terms: is a phosphoprotein phosphatase activity
Child terms with annotated genes: MAP kinase tyrosine/serine/threonine phosphatase activity (24)
